GO term: 4-hydroxybenzoate polyprenyltransferase activity
Species: Xenopus tropicalis
Database: Gene Ontology annotations
Description: Catalysis of the reaction: 4-hydroxybenzoate + an all-trans-polyprenyl diphosphate = a 4-hydroxy-3-all-trans-polyprenylbenzoate + diphosphate.
Identifier: GO:0008412
Synonyms: 4-HB polyprenyltransferase activity; para-hydroxybenzoate transferase activity; para-hydroxybenzoate-polyprenyl diphosphate transferase activity; para-hydroxybenzoate:polyprenyltransferase activity; PHB polyprenyl diphosphate transferase activity
Parent terms: is a prenyltransferase activity
Aspect: molecular function
Evidence codes: IBA biological aspect of ancestor; IEA electronic annotation

Genes annotated directly (2):
- ubiad1 (UbiA prenyltransferase domain containing 1): enables, IEA
- coq2 (coenzyme Q2 4-hydroxybenzoate polyprenyltransferase): enables, IEA; IBA
